Set: MP:0002910 abnormal excitatory postsynaptic currents
Species: Mus musculus
Database: Enrichr library MGI Mammalian Phenotype 2017
Set type: genes associated with a phenotype

Genes (73):
Slc17a6, Elfn1, Fgf13, Trpc5, Gabbr1, Shank3, Gabbr2, Rims1, Clcn3, Chrna2, Adcy1, Dscaml1, Slc1a3, Cacng8, Cacna1a, Eps8, Nbea, Dagla, Pfn2, Mecp2, Plcb1, Nrg1, Grin2a, Grik5, Cbln1,
Camk4, Slc17a7, Ccdc88a, Cc2d1a, C1qa, Serpine2, Grid2, Camk2a, Madd, Clstn1, Rab3gap1, Mapk8ip2, Nedd4, Cckbr, Gdi1, Syt1, Syn3, Inpp4a, Cspg5, Nrxn1, Slc29a1, Neto1, Grm1, Syt2, Calca,
Unc13a, Cacng4, Drd2, Stx1b, Grik4, Tmem108, Grin2c, Prkcg, Adora1, Sez6, Cplx1, Lypd1, Dlg2, Dner, Tyrobp, Cacng2, S1pr2, Ppp1r9a, Cadps, Srr, Grm7, Trpc3, Itpr1
